GO0000723 telomere maintenance
Rattus norvegicus, miEAA, miRWalk GO mature

microRNAs (1):
- rno-miR-1-3p
